Organism: Homo sapiens
Source: ChEA3 tissue library, colon
Content: genes co-expressed with the factor in samples of this tissue

Co-expressed genes (300):
BDP1, RIF1, ATR, VWA8, CEP295, ZZZ3, ALMS1, ZNF644, MGA, AQR, BRCA2, PHF3, ZNG1A, KDM5A, LRBA, SLK, ARID2, RAD50, ASCC3, MDN1, DICER1, KNL1, SMC5, CEP192, USP24,
RANBP2, ZNF460, NF1, ZNF252P, BRWD1, BIRC6, USP34, SPICE1, TRPM7, UBE3A, NBAS, ZFP62, TPR, NUTM2G, KIF24, TRIM33, MLH3, ZNF207, TTF2, TTC21B, ZFYVE16, TPP2, LCORL, CHD1, ZBED6,
PCM1, UBN2, TMEM161B, ANAPC1, RP11-506H20.2, MED13, METTL21AP1, FAM149B1, BPTF, TBL1XR1, ATAD5, NAA25, PBRM1, ZNF443, ASPM, SMC6, UBA6, ZNF780B, ZNF782, GEN1, RALGAPA1, LRRC37A4P, SNX13, FAT1, AFG2A,
TTC3, CRYZP1, ZGRF1, MIS18BP1, ORC2, RAB3GAP2, CDC40, RP11-608O8.2, NSD1, AC002543.2, TATDN2P2, TASOR2, THOC2, RP11-18B3.2, RAPGEF6, ZNF33B, SMG1, VPS13A, KIF20B, CHD7, ZSCAN29, PDZD8, ICE2, UBR1, PDS5A,
KNTC1, AC092881.1, CAND1, BCLAF1, CPSF6, UTP20, CSPP1, ANKRD36C, FBXO22, TRIP12, HSPD1P11, USP25, KNOP1, HECTD1, FAM204A, CHML, ERCC6L2, INO80, BOD1L1, MYCBP2, PAXIP1, SCLT1, SMG1P1, RAD18, ZNF594,
RBM41, SRBD1, CCDC66, TAS2R43, PTCD3, YTHDC2, EXOC4, RBL1, AC026348.1, SETX, CHRNG, U2SURP, GPR22, ZNG1B, AGGF1, ZNF407, MSH3, TOPORS, SYNE2, PHF14, MATR3, VPS8, MTND4P15, SENP6, PHIP,
CEP290, CEP350, ZNF680, HELLS, INVS, MCM8, ZNF616, FKTN, UBR5, DMXL2, SPG11, INTS7, ZMYM2, PPP6R3, ARHGEF12, REPS1, OTULIN, RBAK, PPP1R9A, ZBTB35, ARAP2, BLTP1, MKLN1, SCAF8, CENPE,
REV1, AC005042.2, ZNF776, CLOCK, DMXL1, PSPC1, PTAR1, DNAJC21, ASH1L, SREK1, LARP1B, AC096949.1, SHPRH, CLPX, BRIP1, FIRRM, DGKH, CARNMT1, AHCTF1, THADA, TAOK1, MYO9A, NHLRC2, SLF2, GOLGA4,
PPIP5K2, TLK2, ATRX, ZNF33A, NEMF, EDRF1, OPA1, CPLANE1, NSFP1, XPO4, QTRT2, MTREX, SMARCAD1, PHF20L1, ZNF121, BTAF1, TAS2R31, BRWD3, CENPC, ZNF451, CPAP, ANKRD36, ZSCAN12, ERCC6, PFN1P2,
RSRC1, FANCD2, NBPF9, RBM26, WDFY3, PATJ, BRCA1, NAA35, BAZ2B, RBM15, SCAF11, CTD-2560C21.1, POLQ, PRP4K, TASOR, ECPAS, ARFGEF1, ANKRD36B, ZNF12, SBF2, RC3H1, SMG1P3, CLDN20, TAS2R63P, RO60,
PAXBP1, MCM9, CEP97, PGGT1B, MFSD1P1, MFN1, MAPKAPK5, MIOS, MTPAP, TMPO, RP11-174F8.1, TRIP11, NCBP1, ICE1, INSYN2A, ANGEL2, RP11-33B1.1, PIK3C2A, CCDC14, CCDC171, ZBTB41, N4BP2, PARPBP, CEP78, MAP3K4,
LRP6, TGS1, WAPL, CNOT2, LRRTM2, SLTM, ARK2N, NIPBL, VPS26BP1, CHD6, NUP107, PIGFP2, SMCHD1, GATC, SRSF10, ACACA, QRSL1, POGK, SLC60A2, KRIT1, DDX18P1, IREB2, THOC1, UHRF2, HELZ

Transcription factor: ZNF587B (zinc finger protein 587B)
